Organism: Homo sapiens
Source: miEAA, NPInter mature

microRNAs (21):
- hsa-miR-130a-3p
- hsa-miR-193a-3p
- hsa-miR-193b-3p
- hsa-miR-196a-3p
- hsa-miR-221-3p
- hsa-miR-222-3p
- hsa-miR-23a-3p
- hsa-miR-23b-3p
- hsa-miR-23c
- hsa-miR-3128
- hsa-miR-3173-3p
- hsa-miR-376a-3p
- hsa-miR-376b-3p
- hsa-miR-376c-3p
- hsa-miR-490-3p
- hsa-miR-501-3p
- hsa-miR-516b-3p
- hsa-miR-548g-3p
- hsa-miR-891b
- hsa-miR-892b
- hsa-miR-942-5p

microRNA set: WWTR1
